Organism: Homo sapiens
Source: DSigDB
Evidence: ChEMBL activity

Targets (2):
- DRD1 (dopamine receptor D1): Potency 562.3 nM
- CYP3A4 (cytochrome P450 family 3 subfamily A member 4): Potency 12589.3 nM

Compound: pergolide
